# cell cycle phase transition

Organism: Sus scrofa
Source: Gene Ontology annotations
Aspect: biological process
Evidence codes: IEA electronic annotation

The cell cycle process by which a cell commits to entering the next cell cycle phase.

Genes annotated directly: involved in, IEA (5):
UPF1, TIMELESS, TIPIN, PTPRC, CDC7

Further genes annotated to more specific terms (78):
- A0A286ZHX0
- A0A8W4FNH2
- ACVR1B (activin A receptor type 1B)
- AKAP8 (A-kinase anchoring protein 8)
- AKAP8L (A-kinase anchoring protein 8 like)
- ANAPC1 (anaphase promoting complex subunit 1)
- ARPP19 (cAMP regulated phosphoprotein 19)
- BIRC5 (baculoviral IAP repeat containing 5)
- BRSK2 (BR serine/threonine kinase 2)
- CACUL1 (CDK2 associated cullin domain 1)
- CCNA1 (cyclin A1)
- CCNA2 (cyclin A2)
- CCNB1 (cyclin B1)
- CCNB2 (cyclin B2)
- CCNB3 (cyclin B3)
- CCND1 (cyclin D1)
- CCND2 (cyclin D2)
- CCND3 (cyclin D3)
- CCNE1 (cyclin E1)
- CCNE2 (cyclin E2)
- CCNF (cyclin F)
- CCNG2 (cyclin G2)
- CCNI (cyclin I)
- CCNJL (cyclin J like)
- CCNO (cyclin O)
- CCNP (cyclin P)
- CDC20 (cell division cycle 20)
- CDC25A (cell division cycle 25A)
- CDC25C (cell division cycle 25C)
- CDK1 (cyclin dependent kinase 1)
- CDK10 (cyclin dependent kinase 10)
- CDK2 (cyclin dependent kinase 2)
- CDK3 (cyclin dependent kinase 3)
- CDK4 (cyclin dependent kinase 4)
- CDK6 (cyclin dependent kinase 6)
- CHEK2 (checkpoint kinase 2)
- CHMP2A (charged multivesicular body protein 2A)
- CKS1B (CDC28 protein kinase regulatory subunit 1B)
- CKS2 (CDC28 protein kinase regulatory subunit 2)
- CTDP1 (CTD phosphatase subunit 1)
- E2F3 (E2F transcription factor 3)
- ENSA (endosulfine alpha)
- EPS8 (EGFR pathway substrate 8, signaling adaptor)
- F1RJV0
- F1RTE2
- FBXL15 (F-box and leucine rich repeat protein 15)
- FBXL7 (F-box and leucine rich repeat protein 7)
- FOXM1 (forkhead box M1)
- GPR132 (G protein-coupled receptor 132)
- HINFP (histone H4 transcription factor)
- LATS1 (large tumor suppressor kinase 1)
- LATS2 (large tumor suppressor kinase 2)
- LOC110259300
- MAP3K11 (mitogen-activated protein kinase kinase kinase 11)
- MASTL (microtubule associated serine/threonine kinase like)
- MYC (MYC proto-oncogene, bHLH transcription factor)
- NDC80 (NDC80 kinetochore complex component)
- NES (nestin)
- NPAT (nuclear protein, coactivator of histone transcription)
- PHF8 (PHD finger protein 8)
- PIM2 (Pim-2 proto-oncogene, serine/threonine kinase)
- PLK1 (polo like kinase 1)
- PLK3 (polo like kinase 3)
- POLE (DNA polymerase epsilon, catalytic subunit)
- PPP6C (protein phosphatase 6 catalytic subunit)
- RCC1 (regulator of chromosome condensation 1)
- RGS22 (regulator of G protein signaling 22)
- RPS6KB1 (ribosomal protein S6 kinase B1)
- SKP2 (S-phase kinase associated protein 2)
- SPAST (spastin)
- SPDYA (speedy/RINGO cell cycle regulator family member A)
- TAF2 (TATA-box binding protein associated factor 2)
- TRIM71 (tripartite motif containing 71)
- UBE2A (ubiquitin conjugating enzyme E2 A)
- UBE2C (ubiquitin conjugating enzyme E2 C)
- UBE2S (ubiquitin conjugating enzyme E2 S)
- USP22 (ubiquitin specific peptidase 22)
- USP37 (ubiquitin specific peptidase 37)

Identifier: GO:0044770
Synonyms: cell cycle transition
Parent terms: is a cell cycle process
Child terms with annotated genes: meiotic cell cycle phase transition (2); mitotic cell cycle phase transition (72); metaphase/anaphase transition of cell cycle (2); cell cycle G2/M phase transition (26); cell cycle G1/S phase transition (40)
